normal RITS complex assembly
Schizosaccharomyces pombe, PomBase single-locus phenotype annotations

A cellular process phenotype in which the assembly of a RITS complex in the vegetative growth phase of the life cycle is normal (i.e. indistinguishable from wild type).

Identifier: FYPO:0008073
Parent terms: is a normal protein complex assembly during vegetative growth

Genes whose perturbation gives this phenotype (1):
- tas3 (RITS complex subunit 3): tas3deltaTAM (partial_amino_acid_deletion, Not assayed or wild type, Co-immunoprecipitation experiment) PMID:19394293
